Organism: Xenopus tropicalis
Source: Gene Ontology annotations
Aspect: molecular function
Evidence codes: IBA biological aspect of ancestor; IEA electronic annotation; IMP mutant phenotype

Genes annotated directly (1):
- dot1l: enables, IMP (part of metamorphosis) PMID:41776679; IEA; IBA

GO term: histone H3K79 methyltransferase activity
Catalysis of the reaction: S-adenosyl-L-methionine + histone H3 L-lysine (position 79) = S-adenosyl-L-homocysteine + histone H3 N6-methyl-L-lysine (position 79). This reaction is the addition of a methyl group to the lysine residue at position 79 of the histone H3 protein.
Identifier: GO:0031151
Synonyms: histone H3K79 methylase activity; histone lysine N-methyltransferase activity (H3-K79 specific); histone methylase activity (H3-K79 specific); histone methyltransferase activity (H3-K79 specific); histone-H3K79 methyltransferase activity
Parent terms: is a protein-lysine N-methyltransferase activity; is a histone H3 methyltransferase activity
Child terms with annotated genes: histone H3K79 trimethyltransferase activity (1)
